# GOBP_DERMATAN_SULFATE_PROTEOGLYCAN_BIOSYNTHETIC_PROCESS

Organism: Homo sapiens
Source: MSigDB 2026.2.Hs, GO biological process

dermatan sulfate proteoglycan biosynthetic process

Members (13):
- B3GALT6 (beta-1,3-galactosyltransferase 6)
- B3GAT3 (beta-1,3-glucuronyltransferase 3)
- B4GALT7 (beta-1,4-galactosyltransferase 7)
- CHST12 (carbohydrate sulfotransferase 12)
- CHST14 (carbohydrate sulfotransferase 14)
- CHST15 (carbohydrate sulfotransferase 15)
- CSGALNACT1 (chondroitin sulfate N-acetylgalactosaminyltransferase 1)
- CSGALNACT2 (chondroitin sulfate N-acetylgalactosaminyltransferase 2)
- DSE (dermatan sulfate epimerase)
- DSEL (dermatan sulfate epimerase like)
- UST (uronyl 2-sulfotransferase)
- XYLT1 (xylosyltransferase 1)
- XYLT2 (xylosyltransferase 2)

Exact source: GO:0050651
